Organism: Homo sapiens
Source: LncTarD

Negatively regulated targets (1):
- PTEN (phosphatase and tensin homolog): Gastric cancer, interact with protein, cell proliferation(+);cell migration(+);cell invasion(+);; PMID 31711642

Targets, other relation (2):
- ILF2 (interleukin enhancer binding factor 2): Hepatocellular carcinoma, cell proliferation(+); PMID 31612313
- ILF3 (interleukin enhancer binding factor 3): Hepatocellular carcinoma, cell proliferation(+); PMID 31612313

Regulator (lncRNA or gene): LINC00470 (long independently transcribed non-coding RNA 470)
